Organism: Homo sapiens
Source: DrugCentral

Targets (11):
- ADRA1D (adrenoceptor alpha 1D): pKi 6.177; gpcr
- ADRA2A (adrenoceptor alpha 2A): antagonist; pKi 4.85; gpcr
- CHRM1 (cholinergic receptor muscarinic 1): antagonist; mechanism of action; pKi 9.31; gpcr
- CHRM2 (cholinergic receptor muscarinic 2): antagonist; mechanism of action; pKi 8.97; gpcr
- CHRM3 (cholinergic receptor muscarinic 3): antagonist; mechanism of action; pKi 9.5; gpcr
- CHRM4 (cholinergic receptor muscarinic 4): pKi 9.39; gpcr
- CHRM5 (cholinergic receptor muscarinic 5): pKi 9.29; gpcr
- HRH1 (histamine receptor H1): pKi 5.907; gpcr
- HTR2A (5-hydroxytryptamine receptor 2A): pKi 5.155; gpcr
- HTR2C (5-hydroxytryptamine receptor 2C): pKi 6.276; gpcr
- SLC22A1 (solute carrier family 22 member 1): pIC50 4.91; transporter

Compound: atropine
